# LBHD1

Organism: Homo sapiens
Source: miEAA, miRTarBase mature

microRNAs (2):
- hsa-miR-218-5p
- hsa-miR-652-3p
